Organism: Homo sapiens
Source: Harmonizome dataset HMDB Metabolites of Enzymes
Set type: metabolite
Association: protein-metabolite associations by manual literature curation
Measurement: association by literature curation

Genes (12):
CYP2C9, CYP2D6, CYP3A4, HNMT, HRH1, HRH2, HRH3, HRH4, SLC22A1, SLC22A2, SLC22A3, SLC22A5

Gene list: Histamine Phosphate
A phosphate salt that is the diphosphate salt of histamine. (Chemical Entities of Biological Interest Ontology, CHEBI_51193)
Link: http://www.hmdb.ca/metabolites/HMDB14805
